Excitatory amino acid transporter 3 (SLC1A1)
Therapeutic Target Database, literature-reported target

Gene: SLC1A1
Synonyms: Solute carrier family 1 member 1; Sodium-dependent glutamate/aspartate transporter 3; Neuronal and epithelial glutamate transporter; Excitatory amino-acid carrier 1; EAAT3; EAAC1
Class: Dicarboxylate/amino acid:cation symporter
Function: Can also transport L-cysteine. Functions as a symporter that transports one amino acid molecule together with two or three Na(+) ions and one proton, in parallel with the counter-transport of one K(+) ion. Mediates Cl(-) flux that is not coupled to amino acid transport; this avoids the accumulation of negative charges due to aspartate and Na(+) symport. Plays an important role in L-glutamate and L-aspartate reabsorption in renal tubuli. Plays a redundant role in the rapid removal of released glutamate from the synaptic cleft, which is essential for terminating the postsynaptic action of glutamate. Negatively regulated by ARL6IP5. Sodium-dependent, high-affinity amino acid transporter that mediates the uptake of L-glutamate and also L-aspartate and D-aspartate.

Drugs by highest clinical status
Investigative: L-beta-BA (inhibitor); NBI-59159 (inhibitor); [3H]ETB-TBOA (modulator); DL-TBOA (inhibitor); D-aspartic acid (modulator)
